Organism: Sus scrofa
Source: Gene Ontology annotations
Aspect: biological process
Evidence codes: IEA electronic annotation

Genes annotated directly (3):
- HTT (huntingtin): involved in, IEA
- PCP4 (Purkinje cell protein 4): involved in, IEA
- TREM2 (triggering receptor expressed on myeloid cells 2): involved in, IEA

GO term: positive regulation of CAMKK-AMPK signaling cascade
Any process that activates or increases the frequency, rate or extent of CAMKK-AMPK signaling cascade.
Identifier: GO:1905291
Synonyms: up regulation of CAMKK-AMPK signaling cascade; up-regulation of CAMKK-AMPK signaling cascade; upregulation of CAMKK-AMPK signaling cascade
Parent terms: is a positive regulation of calcium-mediated signaling; is a regulation of CAMKK-AMPK signaling cascade
Regulates: positively regulates CAMKK-AMPK signaling cascade
